T55-Gastrocnemius Male 8W
Rattus norvegicus, Enrichr library MoTrPAC 2023

Set type: genes responding to endurance training in rat tissues
Resource: https://motrpac-data.org/

Up-regulated or higher (42):
AABR07030527.1, Art1, Art5, Atp1a2, Atp5mc1, Atp5mf, Bckdk, Bola3, Ccdc9b, Cited4, Cox6b1, Cox7a1, Cox7b, Dglucy, Ghitm, Got2, Herc2, Iqsec2, Klhl21, Lgi3, Map1lc3a, Map7d2, Me3, Met, mt-Cytb,
mt-Nd1, Ndufa12, Ndufa6, Ndufb4, Npr3, Palmd, Pcnx1, Pnpla2, Polq, Prdx2, Rab7a, Rora, Rps15al4, Sall2, Sc5d, Uqcrq, Zfp46

Down-regulated or lower (57):
Atp1b3, Foxo6, Nbl1, Fitm2, Sh3glb1, G3bp2, Hspa1l, Col6a1, AC098459.1, Mreg, Ptgfrn, Bpgm, Sh2b2, Lnpk, Ldha, Scarb2, Nid1, Hjv, Fus, Wnt16, Crym, Ttc7a, Prss46, Ldlr, Tnfrsf21,
Kcnc1, Acadsb, Serpinh1, Abcb4, Dusp29, Col5a2, Asb16, Aqp4, Map3k7, Ache, Kiaa2012, Megf10, Col6a2, Erfe, LOC103690173, Col3a1, Bzw1, Sema6c, Fbp2, Ptp4a3, AABR07068316.1, Itm2a, Fbn1, Decr1, Smco1,
Apobec2, Pik3cd, Slc43a2, Col15a1, Dhcr24, Col5a1, C17h6orf62-ps1
